Disease: GM1 gangliosidosis type 1
Species: Xenopus tropicalis
Database: Alliance of Genome Resources disease annotations
Description: A GM1 gangliosidosis that is characterized by rapid psychomotor deterioration beginning within 6 months of birth, generalized central nervous system involvement, hepatosplenomegaly, facial dysmorphism, macular cherry-red spots, skeletal dysplasia, and early death.
Identifier: DOID:0080502
Synonyms: generalized GM1 gangliosidosis, infantile form; generalized GM1 gangliosidosis, type 1; generalized GM1 gangliosidosis, type I; GM1G1; GM1-gangliosidoses type I; GM1-gangliosidosis type I
Parent terms: is a heart disease; is a GM1 gangliosidosis
Evidence codes: IEA electronic annotation

Associated genes (1):
- glb1 (galactosidase beta 1): implicated via orthology, IEA based on GLB1 (Hsa)
